Organism: Danio rerio
Source: Alliance of Genome Resources disease annotations
Evidence codes: IEA electronic annotation

Associated genes (1):
- megf10 (multiple EGF-like-domains 10): implicated via orthology, IEA based on MEGF10 (Hsa)

Disease: congenital myopathy 10B
A congenital myopathy that is characterized by infantile- or childhood-onset myopathy, areflexia, dysphagia, and respiratory distress that usually requires nocturnal ventilation and that has material basis in homozygous or compound heterozygous mutation in the MEGF10 gene on chromosome 5q23. Biallelic mutation in the MEGF10 gene also causes a more severe congenital myopathy with overlapping features.
Identifier: DOID:0081345
Synonyms: CMYO10B; CMYP10B; congenital myopathy 10B, mild variant; myopathy, areflexia, respiratory distress, and dysphagia, early-onset, mild variant
Parent terms: is a autosomal recessive disease; is a congenital myopathy
